Relations of Homo sapiens DSG2 in MSigDB transcription factor motif sets, through Pathway Commons

DSG2 has its expression controlled by E4F1; LEF1; SP1; TCF3; ZEB1.